microRNA set: KAT2B
Species: Homo sapiens
Database: miEAA, TransmiR Transcription factors precursor

microRNAs (6):
hsa-mir-10396a, hsa-mir-141, hsa-mir-200c, hsa-mir-3648-2, hsa-mir-4485, hsa-mir-663a
